GO term: polar body extrusion after meiotic divisions
Species: Rattus norvegicus
Database: Gene Ontology annotations
Description: The cell cycle process in which two small cells are generated, as byproducts destined to degenerate, as a result of the first and second meiotic divisions of a primary oocyte during its development to a mature ovum. One polar body is formed in the first division of meiosis and the other in the second division; at each division, the cytoplasm divides unequally, so that the polar body is of much smaller size than the developing oocyte. At the second division in which a polar body is formed, the polar body and the developing oocyte each contain a haploid set of chromosomes.
Identifier: GO:0040038
Parent terms: is a meiotic cytokinesis; part of female meiotic nuclear division
Aspect: biological process
Evidence codes: IBA biological aspect of ancestor; IEA electronic annotation; IMP mutant phenotype; ISO sequence orthology

Genes annotated directly (10):
- Cenpv (centromere protein V): acts upstream of or within, ISO
- Fmn2 (formin 2): involved in, IEA; ISO
- Mei1 (meiotic double-stranded break formation protein 1): acts upstream of or within, ISO
- Orc4 (origin recognition complex, subunit 4): involved in, ISO
- Plk1 (polo-like kinase 1): involved in, IMP PMID:12784254
- Rhoa (ras homolog family member A): involved in, ISO
- Spire1 (spire-type actin nucleation factor 1): involved in, IBA; ISO
- Spire2 (spire-type actin nucleation factor 2): involved in, IBA; IEA; ISO
- Washc1 (WASH complex subunit 1): involved in, ISO
- Washc5 (WASH complex subunit 5): involved in, IEA; ISO
